Compound: dl-Thioctic acid
Species: Homo sapiens
Database: DSigDB
Evidence: PubChem bioassay activity

Targets (19):
- APOBEC3G (apolipoprotein B mRNA editing enzyme catalytic subunit 3G): Average IC50 7.67 uM
- BAZ2B (bromodomain adjacent to zinc finger domain 2B): Potency 1.0 uM
- BLM (BLM RecQ like helicase): Potency 14.1254 uM
- CACNA1B (calcium voltage-gated channel subunit alpha1 B)
- COPS5 (COP9 signalosome subunit 5)
- DUSP3 (dual specificity phosphatase 3)
- EHMT2 (euchromatic histone lysine methyltransferase 2): Potency 1.7783 uM
- EIF4G1 (eukaryotic translation initiation factor 4 gamma 1): Absolute IC50 16.56 uM
- KAT2A (lysine acetyltransferase 2A): Potency 3.1623 uM
- L3MBTL1 (L3MBTL histone methyl-lysine binding protein 1): Potency 3.1623 uM
- MBD2 (methyl-CpG binding domain protein 2)
- MCL1 (MCL1 apoptosis regulator, BCL2 family member)
- NFE2L2 (NFE2 like bZIP transcription factor 2): Potency 37.578 uM; Potency 48.5577 uM; Ratio Potency (uM) 71.2005 uM
- POLB (DNA polymerase beta): Potency 1.122 uM
- POLK (DNA polymerase kappa): Potency 6.7016 uM
- SAE1 (SUMO1 activating enzyme subunit 1): IC50 0.62 uM; IC50 4.74 uM
- UBA2 (ubiquitin like modifier activating enzyme 2): IC50 0.62 uM; IC50 4.74 uM
- UBE2I (ubiquitin conjugating enzyme E2 I): IC50 0.62 uM; IC50 4.74 uM
- UHRF1 (ubiquitin like with PHD and ring finger domains 1)
